Organism: Caenorhabditis elegans
Source: WormBase development annotations

Genes expressed at this stage: WBPaper00040986 (56):
- ceh-16 (Homeobox protein engrailed-like ceh-16)
- cnd-1 (Neurogenic differentiation factor 1)
- nhr-25 (Nuclear hormone receptor family member nhr-25)
- nhr-68 (NR LBD domain-containing protein;Nuclear hormone receptor family member nhr-68)
- ceh-43 (Homeobox domain-containing protein;Homeobox protein ceh-43)
- ceh-21 (Homeobox protein ceh-21)
- tps-2 (Alpha,alpha-trehalose-phosphate synthase;Trehalose-6-phosphate phosphatase C-terminal domain-containing protein)
- ama-1 (DNA-directed RNA polymerase II subunit RPB1)
- nhr-49 (NR LBD domain-containing protein;Nuclear hormone receptor family member nhr-49)
- ttx-3 (LIM/homeobox protein ttx-3)
- elt-1 (GATA-type domain-containing protein;Transcription factor elt-1)
- saeg-2 (Suppressor of activated egl-4 protein 2)
- mab-5 (Homeobox protein mab-5)
- nhr-69 (Nuclear hormone receptor family member nhr-69)
- lsy-27 (Zinc finger protein lsy-27)
- tbx-8 (T-box transcription factor tbx-8)
- attf-4 (AT hook-containing protein attf-4)
- moe-3 (CCCH-type zinc finger protein moe-3)
- lin-39 (Homeobox protein lin-39)
- pal-1 (Homeobox protein pal-1)
- C25D7.10 (TPT domain-containing protein)
- madf-10 (MADF domain-containing protein)
- sup-37 (C2H2-type domain-containing protein)
- rad-54.L2 (Helicase ARIP4;Helicase ATP-binding domain-containing protein)
- nfyb-1 (Nuclear transcription factor Y subunit nfyb-1)
- myrf-2 (Myelin regulatory factor homolog 2, N-terminal)
- dsl-1 (Delta-like protein dsl-1)
- ceh-41 (Homeobox domain-containing protein)
- rbm-26 (C3H1-type domain-containing protein;RRM domain-containing protein)
- sdz-28 (BTB domain-containing protein)
- gadr-1 (pseudo)
- glp-1 (glp-1/Notch intracellular domain)
- nhr-171 (Nuclear receptor domain-containing protein)
- swsn-7 (ARID domain-containing protein;SWI/SNF chromatin remodeling complex subunit swsn-7)
- mnm-2 (Zinc finger protein mnm-2)
- F21D5.9 (C2H2-type domain-containing protein)
- R144.3 (C2H2-type domain-containing protein)
- lin-26 (Transcription factor lin-26)
- die-1 (C2H2-type domain-containing protein)
- ges-1 (Gut esterase 1)
- nhr-23 (Nuclear hormone receptor family member nhr-23)
- cep-1 (Transcription factor cep-1)
- pgp-3 (Multidrug resistance protein pgp-3)
- fkh-4 (Forkhead box protein fkh-4)
- egl-27 (Egg-laying defective protein 27;GATA-type domain-containing protein)
- zip-8 (bZIP transcription factor 8)
- eor-1 (C2H2-type domain-containing protein;Zinc finger protein)
- unc-130 (Forkhead box protein unc-130)
- ceh-6 (Homeobox protein ceh-6)
- dhhc-10 (Palmitoyltransferase)
- cdc-5L (Cell division cycle 5-like protein)
- pha-4 (Defective pharyngeal development protein 4)
- elt-6 (Transcription factor elt-6)
- alr-1 (Homeobox ARX homolog alr-1)
- egl-5 (Homeobox protein egl-5)
- C50F7.5 (Basic proline-rich protein)

Life stage: 443 min post first-cleavage Ce
The time period encompassing the 443rd minute post first cleavage at 20 Centigrade with respect to Sulston's lineage tree.
Identifier: WBls:0000554
Parent terms: is a occurrent; is a C. elegans life stage occurring during 1.5-fold embryo; part of 1.5-fold embryo Ce
